Organism: Homo sapiens
Source: Harmonizome dataset DisGeNET Gene-Disease Associations
Set type: disease
Association: gene-disease associations curated from genetic association studies
Measurement: genetic association by data aggregation from genome-wide association and other genetic association studies

Genes (15):
ADAM12, CSF2, IL1B, KLK3, MMP1, MMP13, MMP2, SH2B2, SMAD2, TGFA, TIMP2, TIMP4, TLR2, TNF, VEGFA

Gene list: Chronic Ulcer
Link: https://www.disgenet.org/browser/0/1/0/C0333297
